hepatopulmonary syndrome
Homo sapiens, Rat Genome Database disease ontology annotations

A syndrome characterized by the clinical triad of advanced chronic liver disease, pulmonary vascular dilatations, and reduced arterial oxygenation (HYPOXEMIA) in the absence of intrinsic cardiopulmonary disease. This syndrome is common in the patients with LIVER CIRRHOSIS or portal hypertension (HYPERTENSION, PORTAL).

Identifier: DOID:900
Synonyms: hepato pulmonary syndrome; hepato-pulmonary syndromes; hepatopulmonary syndromes
Parent terms: is a syndrome; is a liver disease; is a lung disease
Evidence codes: ISO sequence orthology

Genes annotated directly (9):
- CX3CL1 (C-X3-C motif chemokine ligand 1): ISO PMID:22659346
- CX3CR1 (C-X3-C motif chemokine receptor 1): treatment, ISO PMID:22659346
- CXCR2 (C-X-C motif chemokine receptor 2): ISO PMID:27879294 | treatment, ISO PMID:27879294
- EDN1 (endothelin 1): ISO PMID:15185300
- EDNRB (endothelin receptor type B): ISO PMID:17110505
- HMOX1 (heme oxygenase 1): ISO PMID:21518603
- NOS3 (nitric oxide synthase 3): ISO PMID:18081228
- TNF (tumor necrosis factor): ISO PMID:27879294 | treatment, ISO PMID:26236934
- VEGFA (vascular endothelial growth factor A): ISO PMID:27029414 | treatment, ISO PMID:19109954
